Pathway: Lovastatin Action Pathway
Species: Homo sapiens
Database: SMPDB, Enrichment Map gene sets
Identifier: SMP0000099

Genes (21):
- ACAT2 (acetyl-CoA acetyltransferase 2)
- CYP51A1 (cytochrome P450 family 51 subfamily A member 1)
- DHCR24 (24-dehydrocholesterol reductase)
- EBP (EBP cholestenol delta-isomerase)
- FDFT1 (farnesyl-diphosphate farnesyltransferase 1)
- FDPS (farnesyl diphosphate synthase)
- GGPS1 (geranylgeranyl diphosphate synthase 1)
- HMGCR (3-hydroxy-3-methylglutaryl-CoA reductase)
- HSD17B7 (hydroxysteroid 17-beta dehydrogenase 7)
- IDI1 (isopentenyl-diphosphate delta isomerase 1)
- LIPA (lipase A, lysosomal acid type)
- LSS (lanosterol synthase)
- MSMO1 (methylsterol monooxygenase 1)
- MVD (mevalonate diphosphate decarboxylase)
- MVK (mevalonate kinase)
- NSDHL (NAD(P) dependent 3-beta-hydroxysteroid dehydrogenase NSDHL)
- PMVK (phosphomevalonate kinase)
- SC5D (sterol-C5-desaturase)
- SOAT1 (sterol O-acyltransferase 1)
- SQLE (squalene epoxidase)
- TM7SF2 (transmembrane 7 superfamily member 2)
